# Tead4 (TEA domain family member 4) (part 5 of 5)

Organism: Mus musculus
Source: UniBind robust binding sites
Method: ChIP-seq peaks with a well-placed motif match, within 1000 bases of a transcription start site; from most of the collection's experiments

Genes with a site, most supported first, continued:
Ptgds Fbxw5 Rabl6 Tmem141 Fcna ENSMUSG00000082357 Gm13563 Mir126a Mir126b Snora17 Surf4 Stkld1 Adamts13 Gm13385 Ntng2 Prrt1b Slc27a4 Urm1 Dync2i2 Pkn3 Ier5l Cstad Ntmt1 Ptges Ass1
Gm13441 Nup214 ENSMUSG00000090157 Uck1 Mir199b Gm37169 Gm23369 St6galnac6 Ak1 Stxbp1 Lrsam1 Rpl12 Slc2a8 Phf19 AI182371 Cntrl Gsn Gm43761 ENSMUSG00000081421 Gm35202 Gm13446 ENSMUSG00000087187 Ptgs1 Rc3h2 Strbp
Psmb7 Gm13473 Gm44027 Scai ENSMUSG00000098367 ENSMUSG00000099117 Acvr2a Kif5c Cacnb4 Rprm Gm14035 Gm13533 Cytip ENSMUSG00000091922 ENSMUSG00000086129 Gm13574 Tank Dpp4 Kcnh7 Csrnp3 Gm13616 Mir7224 ENSMUSG00000081257 B3galt1 Stk39
Abcb11 Lrp2 Ppig Phospho2 Cfap210 Ubr3 Erich2 Erich2os Tlk1 Gm13632 Gm13647 ENSMUSG00000085439 Map3k20 Sp3 Chrna1 Atp5mc3 Lnpk ENSMUSG00000087205 Mrpl23-ps1 Hoxd13 Gm37243 Hnrnpa3 Gm24574 Nfe2l2 Ift70b
Ift70a2 Fkbp7 Plekha3 Sestd1 Itprid2 Pde1a Nckap1 ENSMUSG00000064193 Fam171b Tfpi Btbd18 Med19 Tmx2 Gm28635 Ypel4 Ube2l6 Or8u8 ENSMUSG00000081041 ENSMUSG00000082908 ENSMUSG00000083688 Or5d37 Kbtbd4 Ndufs3 Spi1 Madd
Nr1h3 Ckap5 Zfp408 Mir1955 Slc35c1 Accs Ttc17 2810002D19Rik Api5 Gm10801 Rag1 Traf6 Prr5l Trim44 Fjx1 Apip Pdhx Gm13869 Gm11060 Rcn1 Dnajc24 ENSMUSG00000074981 Gm14014 Kcna4 ENSMUSG00000077480
Gm45346 Lpcat4 Katnbl1 Emc7 ENSMUSG00000105821 Actc1dt Gm13973 D330050G23Rik Spred1 Rasgrp1 Gm13985 Ccdc9b Bahd1 Dnajc17 Zfyve19 Dll4 Gm14207 Ino80 Oip5os1 Ehd4 Haus2 Lrrc57 Stard9 Tmem62 ENSMUSG00000105465
Trp53bp1 Map1a Gm14978 Pdia3 Catsper2 Hypk Serinc4 Golm2 Gm14019 B2m Gm24409 Spata5l1 ENSMUSG00000087017 Myef2 Dut Cep152 Secisbp2l Trpm7 Astl Fahd2a Zfp661 Mtln Acoxl ENSMUSG00000109931 Gm14011
ENSMUSG00000092719 Zc3h8 AI847159 Gm56350 ENSMUSG00000087528 Ckap2l Gm14023 Gm24451 Gm23187 Ptpra Dnaaf9 Gm14233 Rnf24 Tmem230 Pcna ENSMUSG00000087377 4921508D12Rik Gpcpd1 Shld1 Crls1 Gm14104 ENSMUSG00000098578 ENSMUSG00000086650 Tmx4 Plcb1
Platr3 Gm26227 Gm36967 Snap25 Jag1 Btbd3 Sptlc3 Tasp1 Ndufaf5 Esf1 Macrod2 ENSMUSG00000074763 ENSMUSG00000089318 Dstn Gm26165 Gm11688 ENSMUSG00000092758 Naa20 A930019D19Rik Ralgapa2 Gm14120 Acss1 E130215H24Rik Gm28450 ENSMUSG00000082341
Fkbp1a ENSMUSG00000087433 Rps15a-ps7 Csnk2a1 ENSMUSG00000084935 1700030C14Rik Bcl2l1 Xkr7 Hck ENSMUSG00000083097 Cdk5rap1 Cbfa2t2 E2f1 Rpl5-ps2 Raly Itch Trpc4ap Gm17581 Eif6 Gm16098 Gdf5 Phf20 ENSMUSG00000082321 Gm14287 Tti1
Gm20412 Arhgap40 Mafb Zhx3 Gm29229 Sgk2 Mybl2 Gm11454 Fitm2 ENSMUSG00000053353 Stk4 Ctsa Neurl2 Ncoa5 Cd40 Elmo2 Gm11460 Gm11468 Gm17096 Ddx27 Zfas1 Gm25878 ENSMUSG00000098430 ENSMUSG00000083436 ENSMUSG00000083661
Gm11475 Cebpb Gm14235 Gm14237 ENSMUSG00000086348 ENSMUSG00000084013 ENSMUSG00000086970 Bcas1 ENSMUSG00000084067 Rtf2 LOC118568483 Bmp7 Pck1 Zbp1 Pmepa1 Pmepa1os Gnas ENSMUSG00000078872 ENSMUSG00000078868 ENSMUSG00000061897 Rps21 Mir3091 Cables2 ENSMUSG00000088334 Gm14342
ENSMUSG00000098051 Ythdf1 Birc7 Slc2a4rg-ps Tpd52l2 Zfp512b Prpf6 Rgs19 Polr3k ENSMUSG00000091223 2700069I18Rik Pkia Tpd52 Zbtb10 ENSMUSG00000088229 C030034L19Rik Zfp704 Pmp2 ENSMUSG00000102834 Fabp12 Gm38317 Bhlhe22 ENSMUSG00000102699 Gm37979 Dnajc5b
Gm43675 Gm17935 Gm7536 Gm37136 Nlgn1 Nceh1 Gm26040 Tnik Mir466q Gm33051 Mecom ENSMUSG00000085702 ENSMUSG00000069074 Gm38362 Gm37652 Gm15462 Mir7008 Zmat3 Pik3ca Ndufb5 Mrpl47 Gm43140 Gm43668 Mir6378 ENSMUSG00000085655
Acad9 Bbs7 Gm12534 Afg2a Nudt6 Gm43414 Gm42752 Gm7815 Fat4 ENSMUSG00000086181 ENSMUSG00000105297 ENSMUSG00000103843 D3Ertd751e Sclt1 Gm37533 Gm38357 Elf2 ENSMUSG00000077420 Gm5103 Rab33b Gm38160 Setd7 Gm38334 ENSMUSG00000103284 Gm30074
Lhfpl6 Gm42901 ENSMUSG00000085174 Nhlrc3 Proser1 Stoml3 Frem2 Ufm1 Postn Smad9 ENSMUSG00000069011 Gm25132 Dclk1 Mab21l1 Commd2 Gm43098 Pfn2 ENSMUSG00000105003 1700007F19Rik ENSMUSG00000104586 Gm43730 Serp1 Eif2a ENSMUSG00000106553 Erich6
Siah2 4930593A02Rik ENSMUSG00000105226 Gpr87 Gm37488 Gm9701 Ssr3 ENSMUSG00000048916 4931440P22Rik Gm37131 ENSMUSG00000103620 Gm37037 Lxn Ppm1l B3galnt1 Ppid Gask1b Pdgfc Gm16000 ENSMUSG00000087902 Fgg ENSMUSG00000102595 Fgb Sfrp2 ENSMUSG00000103261
Fhdc1 Gm38313 Gm42812 Snord73a Rps3a1 Gm37933 Lrba Insrr Glmp Mir7011 ENSMUSG00000103304 Gm37584 Mir1905 Rit1 Syt11 ENSMUSG00000086389 Gm15417 Flad1 Cks1b Shc1 Pbxip1 Ube2q1 4632404H12Rik Gm23723 Gm43712
Jtb Creb3l4 Dennd4b Gatad2b ENSMUSG00000105350 Slc27a3 Gm42674 S100a8 Pglyrp3 Prr9 ENSMUSG00000105476 Sprr2h Gm4202 Kplce Tchhl1 Gm29950 Them4 ENSMUSG00000105708 Gm15264 Cgn Psmb4 Mindy1 Vps45 Mtmr11 Gm22027
H3c14 Txnip Polr3gl Lix1l Ankrd35 Pias3 Rnf115 Polr3c Gm43073 Fmo5 Sec22b Gm15999 Gm43189 Phgdh Hsd3b5 ENSMUSG00000081919 Hsd3b2 Gm12427 Hsd3b1 Tbx15 Spag17 Gdap2 Wdr3 Vtcn1 Ttf2
Gm42538 Gm43135 Vangl1 ENSMUSG00000089916 Bcl2l15 Gm43065 Rsbn1 Phtf1 Phtf1os Gm43260 ENSMUSG00000089999 Mov10 St7l Capza1 ENSMUSG00000105355 Inka2 Rap1a ENSMUSG00000104835 ENSMUSG00000000562 ENSMUSG00000074344 I830077J02Rik Lamtor5 Slc16a4 Gstm5 4933431E20Rik
Gstm1 Psma5 ENSMUSG00000085102 Sort1 Gm12523 Elapor1 Tmem167b ENSMUSG00000092718 Prpf38b Gm12535 Amy1 Col11a1 Gpr88 Cdc14a ENSMUSG00000082394 Lrrc39 Gm42457 Plppr5 ENSMUSG00000104703 Gm4332 Gm42926 A730020M07Rik Gm43607 Abca4 Gm43157
Gm9361 Gm43158 ENSMUSG00000057359 Mir760 ENSMUSG00000105057 Gm42836 Gm43568 Pde5a Mettl14 Prss12 Gm17225 Gm43011 Gm42514 Ank2 Gm16958 Ap1ar Gm43653 ENSMUSG00000105527 Gm28543 Gm42663 Etnppl Rpl34 Gm42997 Hadh ENSMUSG00000087877
ENSMUSG00000106069 ENSMUSG00000097031 Gm43036 Gm18546 Cenpe Nfkb1 Ppp3ca Gm4861 1110002E22Rik Adh7 Adh1 Adh5 Tspan5 Stpg2 Gtf2b 4930519L02Rik Gm38006 ENSMUSG00000105279 ENSMUSG00000104903 ENSMUSG00000064960 Sh3glb1 Clca3a1 Ddah1 Dnai3 Mcoln3
Rpf1 Ttll7 Gm43576 Gm43573 Gm43473 Gm42949 Ifi44 Ifi44l Gm2860 Gm31739 Usp33 Ak5 Rpl29-ps1 ENSMUSG00000064731 Cth Depdc1a AI838599 ENSMUSG00000055216 Fam110b 8430436N08Rik ENSMUSG00000086233 Trp53inp1 ENSMUSG00000080663 Triqk Gm11823
Gm11838 Gm11844 Necab1 ENSMUSG00000084408 Ccnc Faxc ENSMUSG00000046219 Gm11906 Rngtt Gm11934 ENSMUSG00000062554 Slc35a1 1700009N14Rik ENSMUSG00000090839 Ndufb6 4933428C19Rik ENSMUSG00000082008 Smu1 ENSMUSG00000056412 B4galt1 Nfx1 Nol6 Ubap1 Fam219a Dnai1
Pigo Unc13b ENSMUSG00000087142 ENSMUSG00000092675 Spaar Gm12492 Or13c7b Or13c7c Ccin Zcchc7 Fbxo10 Dcaf10 Aldh1b1 Stra6l Xpa Hemgn Nans Trim14 Gm16731 Col15a1 Tex10 Plppr1 Aldob Pgap4 Gm25485
ENSMUSG00000081975 Nipsnap3b Lexis1 ENSMUSG00000086267 ENSMUSG00000087614 Gm12507 Gm12506 D630039A03Rik Musk Ugcg Gm12529 Mup6 Mup-ps16 Mup21 Prpf4 Cdc26 Zfp618 Ambp Col27a1 Orm2 Akna Atp6v1g1 Tmem268 Gm11216 Brinp1
ENSMUSG00000088367 Megf9 C630043F03Rik Ptprd Gm11246 ENSMUSG00000084595 Nfib Gm11266 Frem1 Ttc39b Snapc3 Cntln Saxo1 ENSMUSG00000085108 Haus6 Plin2 Acer2 ENSMUSG00000054351 Gm49890 Gm12610 Dmrta1 Gm12669 Mysm1 ENSMUSG00000086251 Junos
0610025J13Rik Gm12681 Atg4c Ube2u Gm24468 0610043K17Rik Gm12791 C130073F10Rik Sgip1 Gm12715 ENSMUSG00000093365 Plpp3 ENSMUSG00000083780 Ttc4 Cyb5rl Mrpl37 Cdcp2 Lrrc42 Ift25 Yipf1 ENSMUSG00000082279 ENSMUSG00000085549 Mir6397 Coa7 Gpx7
Ttc39a Ttc39aos1 Rnf11 Cdkn2c Bend5 Spata6 Slc5a9 Skint1 Trabd2b Cmpk1 Gm24045 Cyp4a31 Cyp4b1-ps2 Cyp4b1 Efcab14 Faah ENSMUSG00000078238 Lurap1 Gpbp1l1 Hpdl ENSMUSG00000086417 Gm22980 Snord38a Gm26330 ENSMUSG00000095676
Gm12844 B4galt2 Gm12841 Ipo13 Tmem269 Cldn19 LOC139428847 Zfp69 Rlf Mfsd2a ENSMUSG00000086443 Hpcal4 Nt5c1a Ndufs5 Pou3f1 ENSMUSG00000098760 Sf3a3 Cdca8 Airim Gnl2 Zc3h12a Lsm10 Thrap3 Map7d1 Adprs
Clspn Psmb2 AU040320 Ncdn Sfpq Zmym1 Tmem35b Dlgap3 Zfp362 ENSMUSG00000084011 Trim62 Ak2 Rnf19b 1700086P04Rik Hpca Yars1 S100pbp Fam167b Ccdc28b Kpna6 Col16a1 ENSMUSG00000085517 Snord85 Mecr Gmeb1
Taf12 Eya3 ENSMUSG00000081647 Fam76a Mir7017 Trnp1 Nr0b2 Gpatch3 Zdhhc18 Gm29942 Hmgn2 Crybg2 Slc30a2 Man1c1 Maco1 Tmem50a Rsrp1 Gm12982 Rcan3 Grhl3 Ifnlr1 ENSMUSG00000082743 Cnr2 Zbtb40 ENSMUSG00000089199
1700013G24Rik Pink1 ENSMUSG00000098364 Fam43b Camk2n1 Pla2g2c Pla2g2f Rnf186 Nbl1 Akr7a5 Slc66a1 Gm52956 ENSMUSG00000080708 Iffo2 ENSMUSG00000086960 ENSMUSG00000093071 Padi3 Gm13032 Padi2 Sdhb Necap2 ENSMUSG00000093180 Zbtb17 Slc25a34 Agmat
ENSMUSG00000085922 Gm13059 Kazn Gm22039 Eef2-ps2 Gm25938 Gm42346 LOC118568704 Gm21411 Zfp984 Gm20707 Plod1 2510039O18Rik Nppa Mthfr Mtor Exosc10 Srm Dffa Kif1b Lzic Nmnat1 Ctnnbip1 Tmem201 ENSMUSG00000084807
Gm13065 Mir34a Gm37795 Gm53001 1700045H11Rik Camta1 Nol9 Plekhg5 Espn ENSMUSG00000098385 Icmt Kcnab2 Nphp4 BC039966 A430005L14Rik Tprg1l Arhgef16 Faap20 Cdk11b Gm16023 Gm10563 Ssu72 Tmem240 1500002C15Rik Vwa1
Ccnl2 Dvl1 Ttll10 Gm13648 Fzd1 ENSMUSG00000104656 Gm43113 ENSMUSG00000105864 Gm15459 Tubb4b-ps1 Gm42686 Crot Gm37153 Gm15611 Sema3e Gm43519 Cacna2d1 Sema3c Lrrc17 ENSMUSG00000105766 Gm15421 ENSMUSG00000106269 Srpk2 ENSMUSG00000088359 Gm43566
ENSMUSG00000096832 Rint1 Hycc1 ENSMUSG00000106133 Slc4a2 Tmub1 ENSMUSG00000105858 Mir671 Kmt2c Xrcc2 ENSMUSG00000088150 A230098N10Rik Slc35f6 Mir5625 Gm43808 Agbl5 Khk Preb Slc30a3 Fndc4 Mir3473e Fosl2 Gm15613 Yes1 ENSMUSG00000107277
Prr14l Slc5a1 Uvssa Slbp ENSMUSG00000106834 Fgfr3 Nelfa Slc75a1 Nop14 Grk4 Rgs12 Gm43791 4930478P22Rik Afap1 Tbc1d14 D5Ertd579e Cytl1 Nsg1 Zbtb49 Lyar Gm42552 Cpeb2 Gm7854 Gm43184 Gm43183
Fgfbp1 ENSMUSG00000104923 Gm43509 Gm42413 Qdpr Lap3 Med28 Ncapg 1600023N17Rik Lcorl ENSMUSG00000105459 Gm42536 ENSMUSG00000029089 ENSMUSG00000083477 Mir6417 Gm5866 Sepsecs Anapc4 Gm8115 4932441J04Rik Gm17977 Gm42640 Pgm2 ENSMUSG00000093029 ENSMUSG00000097668
Tlr6 Gm43311 Ube2k ENSMUSG00000107050 N4bp2 ENSMUSG00000106978 Gm43323 Gm43794 Gm43279 4930425K10Rik Gm43815 Ociad1 Gm42732 Dcun1d4 Snora26 Dancr Gm43416 ENSMUSG00000106735 Rasl11b Gm42803 Clock Gm7467 ENSMUSG00000072852 Polr2b Noa1
Adgrl3 Uba6 Ugt2b36 ENSMUSG00000104664 Sult1d1 Mob1b Dck Ankrd17 Afm Ppbp Pf4 Mthfd2l Ereg Gm19610 ENSMUSG00000106917 G3bp2 ENSMUSG00000088949 Gm15710 Sdad1 Nup54 Ccdc158 Mir1961 Sowahb Septin11 Gm43173
2010109A12Rik Ccni ENSMUSG00000106263 Anxa3 Gm43144 Paqr3 ENSMUSG00000067161 Antxr2 Gm42759 Prdm8 Cfap299 Mir703 Gm11111 Hnrnpdl ENSMUSG00000105097 9430085M18Rik Wdfy3 Mapk10 Gm42619 Klhl8 Mir5619 Sparcl1 ENSMUSG00000097877 Dmp1 Pkd2
Thoc2l Gbp8 Gbp4 ENSMUSG00000106554 Gm43422 Gm43423 Gm26692 ENSMUSG00000105421 Evi5 Dipk1a Gm9850 Ccdc18 Slc49a3 Tmem175 Gak Gm5871 ENSMUSG00000093663 Crlf2 Zfp1007 Zfp932 ENSMUSG00000097863 Gtpbp6 Zfp605 Chfr Golga3
ENSMUSG00000086247 ENSMUSG00000096238 Ulk1 Gm43119 Gm42489 Gm16019 Gm43246 Wscd2 Gm17122 Gm42797 Acacb Mmab Mvk Fam222a Rpl37rt Cabp1 Dynll1 ENSMUSG00000086368 ENSMUSG00000107353 Gcn1 Gm13842 Srrm4 ENSMUSG00000041512 ENSMUSG00000086047 Taok3
Vsig10 Gm43052 1700021F13Rik Slc8b1 Drc10 Tpcn1 Rpl6 Gm26205 Hectd4 Gm43420 Tmem116 Erp29 Brap Gm43571 Sh2b3 Pptc7 P2rx4 Anapc5 ENSMUSG00000080836 Rhof Psmd9 Cfap251 Gm15747 Gm42907 Vps33a
Clip1 Gm43797 Hcar2 Hip1r Gm37939 ENSMUSG00000106261 Gm43661 Ogfod2 ENSMUSG00000085433 Arl6ip4 Cdk2ap1 Gm37415 Rilpl1 Gm43034 Ddx55 Ccdc92 Zfp664 ENSMUSG00000104932 Dhx37 Gm43752 Slc15a4 Gm43474 Rimbp2 Ran Zfp11
Sumf2 Chchd2 Chchd2l2 Gm42989 Gm43019 Gm42626 Gm42885 Clip2 Limk1 Mettl27 Cldn4 Abhd11 Gm43372 Baz1b Tmem120a Upk3bl Gm15701 Mir7035 Cux1 ENSMUSG00000092402 4933404O12Rik Vgf Ap1s1 Mir7036 Srrt
ENSMUSG00000090873 Mospd3 ENSMUSG00000105408 Spacdr Ppp1r35 Zcwpw1 Azgp1 Mblac1 ENSMUSG00000080935 Fam20c Pdgfa 6330403L08Rik Dnaaf5 ENSMUSG00000086873 Get4 Micall2 ENSMUSG00000087248 Mrm2 Nudt1 Snx8 Eif3b Grifin Lfng Gm43703 Gm43037
ENSMUSG00000082308 Fbxl18 ENSMUSG00000104836 Gm7291 Zfp316 Gm42501 Zdhhc4 ENSMUSG00000089889 Gm43397 Grid2ip Gm43398 Usp42 Gm42503 Eif2ak1 Baiap2l1 Zfp655 Cyp3a57 Gm8458 Rnf6 Cdk8 Gm15739 Usp12 ENSMUSG00000104845 Gm27033 Mir7k
Flt3 Pan3 Gm43460 Pomp ENSMUSG00000107079 Slc46a3 Gm10167 Ubl3 Katnal1 Gm15411 Gm42787 Gm43332 Gm43152 Tex26 ENSMUSG00000107112 Gm43690 N4bp2l2 Pds5b Vps50 Casd1 Ppp1r9a Gm44250 Gm20619 Gm27018 ENSMUSG00000097669
Sdhaf3 Gm26774 C1galt1 Gm43962 Col28a1 Glcci1 A430035B10Rik Samtor Gm43924 Tes Gm15473 Gm29591 Capza2 ENSMUSG00000098791 Cadps2 Tmem229a Pot1a Zfp800 Gcc1 Rbm28 Gm43029 ENSMUSG00000087846 Tmem209 Ssmem1 Cpa2
Cpa4 Copg2 ENSMUSG00000085321 Klf14 Mir29a ENSMUSG00000104030 ENSMUSG00000086922 Mkln1 Chchd3 Gm43164 Bpgm Wdr91 Slc23a4 Nup205 Gm23435 Mtpn Gm7452 Trim24 Luc7l2 Klrg2 Tbxas1 Gm42962 Prss37 5830405F06Rik Trbv10
ENSMUSG00000104254 ENSMUSG00000076490 Casp2 ENSMUSG00000084422 Fam131b Or2r11 Gm44253 Mir704 ENSMUSG00000094557 Zfp862-ps Atp6v0e2 1700026J14Rik Lrrc61 AI854703 Gimap4 Aoc1l1 Cycs 5430402O13Rik Spmip4 Npvf ENSMUSG00000108236 Hnrnpa2b1 Cbx3 ENSMUSG00000108145 ENSMUSG00000085696
5730596B20Rik Hoxa9 Evx1 Gm4872 Chn2 Prr15 Scrn1 Fkbp14 ENSMUSG00000108283 Gars1 6430584L05Rik Pde1c ENSMUSG00000108260 Vopp1 Herc3 Fam13a Gm43896 Ndnf Prdm5 ENSMUSG00000085689 Gm31520 ENSMUSG00000106667 Rnf103 ENSMUSG00000108344 ENSMUSG00000108371
Usp39 Ggcx Gm20536 Tmsb10 Dnah6 Gm44437 Gm5576 Gcfc2 Gm20383 Pole4 Hk2 Gm45145 Pcgf1 Dguok Gm7424 ENSMUSG00000098591 ENSMUSG00000099263 Dysf Cyp26b1 Cct7 Pradc1 Egr4 Nat8f5 Nat8f6 Nat8
ENSMUSG00000040078 Nat8f2 Nat8f1 Nat8b-ps Snrpg Gm44418 Gkn3 H1f10 Gm5577 ENSMUSG00000106591 Rab7 Mir6376 Gata2 Gm44265 Gm44170 Gm43999 Gm43937 Plxna1 Gm43903 Vmn1r44 Chst13 Zxdc Gm44117 Aldh1l1 Slc41a3
Gm14573 Gm45218 Ccdc174 Gm44712 4930590J08Rik Adamts9 Gm43923 Mir7041 Gm5723 Uba3 ENSMUSG00000065017 Mdfic2 ENSMUSG00000088699 Gm44116 ENSMUSG00000097834 Rpl36-ps12 Sumf1 Edem1 Cav3 ENSMUSG00000083443 Ogg1 Gm15492 Ttll3 Il17re Il17rc
Creld1 Gm44232 Sec13 Pparg Mkrn2os Rpl32 Snora7a Washc2 9530062K07Rik Gm44103 Marchf8 Gm44957 Gm43929 ENSMUSG00000108038 ENSMUSG00000107434 Gm6227 6820426E19Rik Gm45083 Mir7044 Zfp248 Zfp9 Ankrd26 Dcp1b Erc1 Mir706
Ccdc77 ENSMUSG00000093409 Atp6v1e1 Bcl2l13 Gm4651 Gm44014 Gm44148 Mug7-ps Mfap5 ENSMUSG00000107066 Foxj2 Gm26826 C1rl ENSMUSG00000107552 C1rb Phb2 Emg1 Eno2 Spsb2 Gm23751 Nop2 Iffo1 Mir3098 4930417O13Rik Tuba3a
Ano2 Gm10415 Kcna6 Ccnd2 9330179D12Rik ENSMUSG00000081113 ENSMUSG00000106843 Tspan11 ENSMUSG00000076327 Rpl18-ps2 Gm44009 ENSMUSG00000030363 Clec2h Gm16186 Styk1 Gm22362 Gm17089 Mansc1 Borcs5 Lockd Gprc5a Fam234b ENSMUSG00000082691 ENSMUSG00000071141 Gm44131
Atf7ip Gm44140 Smco3 Mgp Gm44013 Pde3a ENSMUSG00000100707 Slco1b2 Slco1a1 Slco1a6 Etnk1 Sox5 Bcat1 ENSMUSG00000087204 Sspn Itpr2 Bmal2 Gm43913 ENSMUSG00000085355 Dennd5b Amn1 Gm3375 Tfpt Prpf31 Cnot3
ENSMUSG00000085039 Leng1 Tsen34 Mboat7 Leng8 D030047H15Rik Eps8l1 Gm15873 Tmem86b Shisa7 Gm44983 Zfp579 Zfp784 Gm36371 Zfp583 ENSMUSG00000109080 Zfp582 Gm44863 ENSMUSG00000109488 Zfp606 Zscan18 Zfp329 Gm26325 Slc27a5 Lig1
Zswim9 ENSMUSG00000082586 Sult2a-ps2 Sult2a4 Sult2a3 Selenow Nop53 ENSMUSG00000093249 Dhx34 C5ar2 Bbc3 Sae1 Gm45508 Tmem160 Gm44589 Gm29442 Slc1a5 Dact3 9330104G04Rik Ppp5c Hif3a ENSMUSG00000108807 Mill1 Ccdc61 ENSMUSG00000074355
Irf2bp1 A930016O22Rik Gm16174 Bcl3 Zfp61 Plaur Gm53033 Mir7048 Zfp526 Tmem145 Cxcl17 ENSMUSG00000108518 Ceacam1 Tgfb1 Ccdc97 ENSMUSG00000108692 Cyp2a12 Gm50480 Cyp2f2 Numbl Ltbp4 Hipk4 Pld3 2310022A10Rik ENSMUSG00000108592
Zfp60 Zfp607a Zfp974 Zfp850 Eid2b Dll3 Zfp36 Gm44710 Gmfg Pak4 Rinl Ech1 Gm44699 Fam98c ENSMUSG00000099098 Ppp1r14a Dpf1 Zfp30 Zfp420 Zfp74 ENSMUSG00000063623 Zfp568 Zfp146 Gm5113 Gm26810
Tbcb Polr2i Syne4 Lrfn3 Prodh2 Arhgap33os Lin37 Etv2 Haus5 Gm21982 Dmkn Krtdap Usf2 Gm17077 Gm10640 ENSMUSG00000108737 Garre1 Gm44837 Gm12781 Gm35611 Cebpa Gm45091 Dpy19l3 Zfp507 E130304I02Rik
1600014C10Rik Gm44992 Gm38199 ENSMUSG00000087914 Cd33 Gm44814 Klk10 Gm44707 Gm23991 ENSMUSG00000095472 ENSMUSG00000096296 Gm7238 Aspdh Pold1 2310016G11Rik ENSMUSG00000074141 Nup62 Akt1s1 Tbc1d17 Mir707 ENSMUSG00000109111 Mir7054 Prr12 Snord32a ENSMUSG00000065628
Snord35a Snord34 Mir5121 Slc6a21 Bcat2 Fut2b Dbp ENSMUSG00000003271 Grin2d Odad1 Gm45442 Tsg101 Misfa Tmem86a Gm45474 Gm37613 Htatip2 Prmt3 Ano5 Gm29296 Fancf ENSMUSG00000109222 Mir344c Mir344g A330076H08Rik
ENSMUSG00000094304 Mkrn3 Trpm1 Gm44719 Mphosph10 Mcee Gm44794 Tars3 Gm26827 ENSMUSG00000109039 Lins1 Gm45098 Cers3 Gm44668 Mef2a ENSMUSG00000109342 Synm ENSMUSG00000086628 Nr2f2 Gm44808 Gm36011 Gm44688 Gm36633 1700011C11Rik Gm44552
Gm44734 Slco3a1 Aen Abhd2 ENSMUSG00000108387 Polg ENSMUSG00000108599 Ticrr Pex11a Wdr93 Gm44974 Ap3s2 ENSMUSG00000097699 Gm45203 Cib1 Gdpgp1 Ngrn Man2a2 Fes Blm Zfp592 Gm44899 Ndufs6b Pde8a 3110040N11Rik
Gm45016 Gm20744 Gm32850 Gm45056 Adamtsl3 Gm44916 ENSMUSG00000063902 Gm44993 ENSMUSG00000097016 Arnt2 Ctxnd1 Or14a257 Nox4 Tyr Gm44751 ENSMUSG00000030623 Sytl2 Pcf11 Gm26981 ENSMUSG00000108628 Mir708 Nars2 C230038L03Rik Thrsp ENSMUSG00000108405
Clns1a Rsf1os2 Gm44507 ENSMUSG00000109149 Gm45188 Gm45187 Mogat2 Gm18943 Gm15635 Slco2b1 ENSMUSG00000108985 Rnf169 Pold3 Kcne3 Ppme1 C2cd3 ENSMUSG00000082210 Plekhb1 Atg16l2 Stard10 ENSMUSG00000110239 ENSMUSG00000110195 Inppl1 Lrrc51 Art5
Trim68 Gm45688 Or52r1 Or51b4 ENSMUSG00000083854 Trim5 Trim30c ENSMUSG00000082154 Trim30d ENSMUSG00000086229 Smpd1 Gm22504 Dnhd1 Taf10 Gm45023 Stk33 1700095J03Rik Ascl3 Ipo7 Zfp143 ENSMUSG00000073867 ENSMUSG00000099803 ENSMUSG00000109749 Rnf141 Dkk3
Gm5599 ENSMUSG00000110207 Gm45614 Calcb Sox6 Gm44777 Xylt1 Gm45153 Rps15a Smg1 4930583K01Rik Tmc5 Gm45236 ENSMUSG00000109478 Thumpd1 Rexo5 Eri2 ENSMUSG00000109445 Gm9165 Uqcrc2 Gm45112 Pdzd9 ENSMUSG00000108935 Eef2k Gm15774
Slc68a2 Cdr2 Mettl9 Chp2 Gm45847 Gm45846 Lcmt1 Kdm8 Sbk1 Gm45141 Gm57854 Sez6l2 Asphd1 Pagr1a Pagr1b Qprt Zfp771 1700008J07Rik Rnf40 Cfap119 Bcl7c Mir762 Gm45204 Kat8 Pycard
Gm45205 Trim72 ENSMUSG00000087530 ENSMUSG00000108696 Tgfb1i1 Gm32816 ENSMUSG00000108614 ENSMUSG00000088566 ENSMUSG00000108504 Nsmce4a Htra1 Acadsb Ikzf5 Nkx1-2 Eef1akmt2 Abraxas2 ENSMUSG00000110282 Edrf1 Uros Bccip ENSMUSG00000109635 Dhx32 ENSMUSG00000108478 Mki67 Mgmt
Ebf3 Ppp2r2d Mapk1ip1 ENSMUSG00000110115 Utf1 Mir202 ENSMUSG00000085354 Mir7686 Msx3 Paox ENSMUSG00000109875 Or12j4 Pkp3 Ano9 Ptdss2 Gm5905 Cdhr5 Tmem80 Deaf1 Taldo1 Rplp2 Pnpla2 Ap2a2 Gm16982 Krtap5-4
Ifitm10 Lsp1 Kcnq1ot1 Gm37364 Tnfrsf22 Nadsyn1 Mir3105 Shank2 ENSMUSG00000073778 Fgf15 Ccnd1 Smim38 Mrgprf Gm16180 Arhgef18 Rps23rg1 Stxbp2 Trappc5 Gm45231 Clec4g Gm7389 Gm7407 Map2k7 Gm49320 Timm44
Zfp958 Slc10a2 Gm44842 Gm2448 Gm45074 Gm45073 Abhd13 ENSMUSG00000109271 Gm45044 Gm44956 Gm45592 Spaca7b Arhgef7 Mcf2l Gm15353 Slc9d1 Dcun1d2 ENSMUSG00000107742 Gas6 Gm7669 Champ1 ENSMUSG00000106670 Gm16725 Spag11a ENSMUSG00000083218
ENSMUSG00000098476 Gm6483 2610005L07Rik ENSMUSG00000110574 Defb10 Defb11 Gm36879 Atp7b Alg11 Thsd1 ENSMUSG00000109938 Vdac3 Ank1 Gins4 Gm30692 Gm26714 Adam3 Adam32 5430421F17Rik Gm45237 Ash2l Hgsnat ENSMUSG00000110222 2310008N11Rik ENSMUSG00000109603
Erlin2 Mak16 Gm45303 Wrn Purg Gtf2e2 ENSMUSG00000049476 Gm39157 Gm9951 Erhrt-ps Gm29243 ENSMUSG00000110015 ENSMUSG00000109773 Gm45469 Gm16793 5430403N17Rik Rps12-ps24 ENSMUSG00000110116 ENSMUSG00000110321 AI429214 Sgcz ENSMUSG00000053038 Triml2 Mtnr1a Klkb1
Sorbs2 Ankrd37 Snx25 Gm15634 Gm45253 Casp3 Primpol Gm45479 Stox2 Dctd Tenm3 ENSMUSG00000052825 Wdr17 ENSMUSG00000109899 Aadat ENSMUSG00000109930 Nek1 Cbr4 Msmo1 Gm45242 Apela Gm45886 Npy1r ENSMUSG00000087266 Psd3
Csgalnact1 Lpl Lzts1 ENSMUSG00000110514 Zfp866 Gm20422 Lpar2 Sugp1 Mau2 Tmem161a Slc25a42 Rex1bd ENSMUSG00000080058 Mpv17l2 Mast3 Mir7240 Slc5a5 Nr2f6 Dda1 Gtpbp3 Slc27a1 Zfp617 Gm45694 Rab8a Gm16091
Hsh2d Klf2 ENSMUSG00000093276 Gm45705 Mir28b Hmgxb4 Hmox1 Mcm5 ENSMUSG00000049891 Gm7901 ENSMUSG00000094594 Anapc10 Abce1 ENSMUSG00000082491 Gm27048 Gm9725 Gm17072 Tbc1d9 ENSMUSG00000074228 Gm45823 Ptger1 Pkn1 Ddx39a Adgre5 Adgrl1
Misp3 Mir1199 Podnl1 Mri1 Ier2 Trmt1 G430095P16Rik Mir7069 Syce2 ENSMUSG00000003812 Tnpo2 Gm25506 Mir7070 Gng14 ENSMUSG00000110386 Itfg1 Phkb ENSMUSG00000106513 N4bp1 Cnep1r1 Adcy7 Nod2 Gm45643 Rbl2 Gm45289
Gm45290 ENSMUSG00000046413 Slc6a2 Ces1e Nudt21 Ogfod1 ENSMUSG00000110710 Nlrc5 ENSMUSG00000097194 ENSMUSG00000088331 Polr2c Mmp15 Cfap20 Gins3 Setd6 Gm26493 Slc38a7 Gm5913 Gm45422 Gm45258 Gm8730 Tk2 Cklf Cmtm3 Cdh16
Rrad Gm33023 Ces2a Ces2b Ces2f Ces4a ENSMUSG00000099465 Cbfb ENSMUSG00000064494 Hsf4 Tmem208 Fbxl9 Plekhg4 Cenpt Nrn1l Pla2g15 ENSMUSG00000060019 1110028F18Rik Psmd7 Zfhx3 Hp Atxn1l Hydin ENSMUSG00000097409 Mtss2
Gm22193 ENSMUSG00000092671 Clec18a Gm24793 Ldhd Tmem170 Kars1 Terf2ip Wwox Gm15655 Gan Mir7078 Gm45776 Cdh13 Hsbp1 Mbtps1 Gm45747 Meak7 Klhl36 Usp10 ENSMUSG00000092329 Cibar2 ENSMUSG00000080549 ENSMUSG00000097702 Clmb
Gm26537 Gm27021 Irf8 ENSMUSG00000097812 Gm37497 Cbfa2t3 Gm45894 2810013P06Rik ENSMUSG00000097637 Fanca Def8 Drc4 ENSMUSG00000085030 Galnt2 ENSMUSG00000089745 2310022B05Rik Exoc8 Tsnax Map3k21 Rbm34 ENSMUSG00000094530 Gm10715 Mir101c Dcun1d5 Mmp3
Mmp10 Mmp27 Mmp20 Birc3 Pgr Gm47334 Jrkl Maml2 1700019J19Rik Sesn3 Med17 Gm22620 Gm24357 Gm25791 Gm24455 Gm24299 ENSMUSG00000106649 Gm23455 Gm22579 Cep295 Slc36a4 Zfp266 S1pr2 Icam5 Pde4a
Slc44a2 Gm39302 ENSMUSG00000110915 Yipf2 Timm29 Spc24 Dock6 ENSMUSG00000111446 Elof1 ENSMUSG00000111856 Gm48478 Rp9 Eepd1 Gm47677 ENSMUSG00000097701 4930517E14Rik Arhgap32 Gm39317 Fli1 ENSMUSG00000079884 Gm47785 Srpra Foxred1 ENSMUSG00000103259 Gm27219
Robo3 Siae Spa17 Or8b4 Or10g7 Gramd1b Clmp Gm16096 Hspa8 Gm48565 Gm48710 Gm48740 Gm8707 Sorl1 4930546K05Rik ENSMUSG00000111133 Oaf Nectin1 C1qtnf5 Gm20444 Mcam ENSMUSG00000097617 Dpagt1 ENSMUSG00000105072 Hmbs
Gm47205 Gm47238 Treh BC049987 Gm24166 Ttc36 ENSMUSG00000111082 Ube4a Gm47596 Tmprss4 Gm47964 ENSMUSG00000110997 Bace1 Gm31816 Nxpe2 Usp28 Ankk1 Tex12 Pih1d2 Nkapd1 Dlat Dixdc1 Btg4 Gm47854 Gm6980
ENSMUSG00000099213 Zc3h12c Exph5 Npat Atm Acat1 Rab39a Elmod1 Tnfaip8l3 Dnaja4 Skic8 Ireb2 Ube2q2 Nrg4 Tmem266 Isl2 Gm17226 Scaper Pstpip1 ENSMUSG00000097111 Snupn Mpi Csk Cyp1a2 Arid3b
ENSMUSG00000097604 Stra6 Islr Islr2 Pml Insyn1 Nptn Parp6 Gm49759 Myo9a Senp8 Lrrc49 ENSMUSG00000052143 Glce Mir5133 Itga11 Pias1 Gm24526 Map2k5 Smad6 Gm22571 Gm23344 ENSMUSG00000094411 Gm22455 ENSMUSG00000095868
Dis3l Slc24a1 Igdcc3 ENSMUSG00000095892 Kbtbd13 Slc51b Spg21 Oaz2 Snx22 Dapk2 Herc1 ENSMUSG00000074232 BC050972 Rab8b ENSMUSG00000089450 Gm10646 Vps13c Ice2 Gm4978 Gm28731 Gtf2a2 Gm47233 Myo1e Mindy2 Gm10642
ENSMUSG00000111631 Aqp9 Gm37023 Gm27159 Gm27255 ENSMUSG00000102971 Pygo1 Gm44503 Dnaaf4 Nr1h2-ps Atosa ENSMUSG00000109032 Tmod2 Gm37871 Lrrc1 ENSMUSG00000099094 Gclc Gm47818 Gm23609 ENSMUSG00000111335 Fbxo9 Gsta4 Mto1 Gm17324 Gm26377
Gm47499 Gm47501 Gm39377 Gm10635 Cdc50a 4930429F24Rik Filip1 ENSMUSG00000111827 Gm9531 Elovl4 4930554C24Rik Gm48831 Ibtk ENSMUSG00000103715 Dop1a Rwdd2a Pgm3 Me1 A330041J22Rik Prss35 Snap91 Gm37374 Gm28231 Gm10634 Mthfsl
ENSMUSG00000081520 Tbc1d2b Gm22717 Gm28703 Plscr1l1 Plod2 B430319G15Rik Gm16262 Chst2 Gm16127 Trpc1 Atr 1700065D16Rik Gm38375 Nmnat3 Gm47147 Cep70 Esyt3 Slc35g2 Cep63 Anapc13 Topbp1 ENSMUSG00000085168 Ackr4 Gm47000
Gm28548 Gm7436 Wdr82 Twf2 Poc1a Mapkapk3 6430571L13Rik Tusc2 Gnai2 Sema3f Gm23856 Uba7 Gmppb Amigo3 Mst1 Mir7088 Apeh Nicn1 Amt Usp4 Gm37475 Ndufaf3 ENSMUSG00000092915 ENSMUSG00000103103 Mir191
Dalrd3 Wdr6 Gm37714 ENSMUSG00000103785 Uqcrc1 Pfkfb4 Gm38004 Smarcc1 Cspg5 Ptpn23 Mir8107 Nbeal2 Lrrfip2 ENSMUSG00000111235 Ubp1 Fbxl2 Gm52983 Glb1 Tmppe ENSMUSG00000097821 Cnot10 Cmtm7 ENSMUSG00000080636 ENSMUSG00000080848 Gm4668
Rbms3 Gm17396 Azi2 Ctdspl Vill ENSMUSG00000088713 Oxsr1 Wdr48 Gm2449 Gm49427 Rpsa Eif1b D830035M03Rik ENSMUSG00000111816 5830454E08Rik Gm39460 Mir7090 Gm47092 Gm47097 Nktr 1700048O20Rik Gm49343 Snrk Gm47122 Gm47121
Abhd5 Gm47140 1110059G10Rik Kif15 Clec3b Cdcp1 Tmem158 Ccr9 Slc6a20a Gm17200 ENSMUSG00000058922 Ccr1l1 Gm14373 Clcn5 Ccdc22 Gm36995 Syp Pqbp1 Timm17b Rpl22-ps1 Suv39h1 ENSMUSG00000088211 Ebp Ftsj1 Otc
1810030O07Rik Nyx Rgn Gm23628 Ndufb11 Rbm10 Akap17b Rpl7-ps9 Gm14549 Steep1 Nkrf Rpl39 Zbtb33 Cul4b Xiap Gm14648 Ocrl Zdhhc9 Zfp280c Slc25a14 Frmd7 Rap2c Gm14586 Phf6 Mir351
Mir503hg ENSMUSG00000087365 Plac1 Mospd1 Rtl8a Gm26312 Gm23258 Htatsf1 ENSMUSG00000081729 ENSMUSG00000083912 Fmr1 ENSMUSG00000098736 Mamld1 Gabre Mir2137 L1cam Mir7091 Dnase1l1 Atp6ap1 Gm14695 ENSMUSG00000080822 Gm14706 Tbl1x Prrg1 ENSMUSG00000083367
Il1rapl1 Zfx Maged1 Asb12 Mir223hg Ophn1 Yipf6 Stard8 Gm14808 Pja1 P2ry4 Pdzd11 Kif4 Gjb1 Ogt Gm50476 Nhsl2 Hdac8 Gm19200 Chic1 Xist Jpx ENSMUSG00000099189 Gm14874 Slc16a2
5530601H04Rik Taf9b Rtl3 Gm14834 Itm2a Hmgn5 ENSMUSG00000043295 Cldn34c1 Diaph2 Pcdh19 Srpx2 Cenpi Gm15154 Armcx2 Nxf7 BC065397 Pwwp3b Gm8061 Psmd10 Atg4a ENSMUSG00000082675 Acsl4 Gm4995 ENSMUSG00000081568 Rtl9
Dcx Amot ENSMUSG00000081718 Gm15131 Fam120c A230072E10Rik ENSMUSG00000083379 Huwe1 Kantr Shroom2 Gpr143 Ubqln2 ENSMUSG00000082906 Prdx4 Smpx Sh3kbp1 Gm15244 Gm15242 Cdkl5 Rai2 Nhs Reps2 Ap1s2 Ofd1 Trappc2
ENSMUSG00000087340 Tmsb4x Hccs Gm15246 Ddx3y Gm28444
